Organism: Mus musculus
Source: Gene Ontology annotations
Aspect: molecular function
Evidence codes: IBA biological aspect of ancestor; IDA direct assay; IEA electronic annotation; IMP mutant phenotype; IPI physical interaction; ISO sequence orthology; ISS sequence or structural similarity; NAS non-traceable author statement

Genes annotated directly (33):
- Skil (SKI-like proto-oncogene): enables, IEA; IBA; ISO
- Smad4: enables, ISO; IEA
- Pml (promyelocytic leukemia): enables, IDA PMID:15356634
- Tgfbr2 (transforming growth factor, beta receptor II): enables, IDA PMID:12773577; IEA; ISO
- Zc3h3 (zinc finger CCCH type containing 3): enables, IPI with Smad4 (has input Smad4) PMID:16115198
- Magi2 (membrane associated guanylate kinase, WW and PDZ domain containing 2): enables, IPI with UniProtKB:P84022 PMID:10681527; IBA
- Acvr1 (activin A receptor, type 1): enables, IBA; IEA; ISO
- Purb (purine rich element binding protein B): enables, IDA PMID:15282343
- Mef2a (myocyte enhancer factor 2A): enables, ISS; IEA; ISO
- Tob1 (transducer of ErbB-2.1): enables, IDA PMID:11163184
- Hipk2 (homeodomain interacting protein kinase 2): enables, IBA; IEA; ISO
- Eid2 (EP300 interacting inhibitor of differentiation 2): enables, ISS; IEA; ISO
- Snw1 (SNW domain containing 1): enables, ISS; ISO
- Acvrl1 (activin A receptor, type II-like 1): enables, IBA; IEA; ISO
- Skor1 (SKI family transcriptional corepressor 1): enables, IEA; IBA; ISO
- Ranbp3l (RAN binding protein 3-like): enables, IPI with Smad1 PMID:25755279; IEA; ISO
- Foxh1 (forkhead box H1): enables, IPI with Smad2 PMID:9702197; IEA; ISO
- Smad2: enables, IPI with Mef2a (occurs in skeletal muscle myoblast) PMID:11160896; IEA; ISO
- Ski (ski proto-oncogene): enables, IEA; ISS; IBA; ISO
- Col1a2 (collagen, type I, alpha 2): enables, IPI with Smad7 (has input Smad7) PMID:14559231; IPI with Smad4 (has input Smad4) PMID:14559231; IPI with Smad3 (has input Smad3) PMID:14559231
- Cited2 (Cbp/p300-interacting transactivator, with Glu/Asp-rich carboxy-terminal domain, 2): enables, IPI with Smad2 (has input Smad2) PMID:16619037; IPI with Smad3 (has input Smad3) PMID:16619037
- Zbtb7a (zinc finger and BTB domain containing 7a): enables, ISS; IEA; ISO
- Skor2 (SKI family transcriptional corepressor 2): enables, IPI with Smad1 (has input Smad1) PMID:21937600; IPI with Smad3 (has input Smad3) PMID:21937600; IEA; IBA; 1 more
- Pura (purine rich element binding protein A): enables, IDA PMID:15282343
- Runx3 (runt related transcription factor 3): enables, ISO PMID:17555522
- Col5a2 (collagen, type V, alpha 2): enables, IPI with Smad7 (has input Smad7) PMID:14559231; IPI with Smad4 (has input Smad4) PMID:14559231; IPI with Smad3 (has input Smad3) PMID:14559231
- Tgfbr3 (transforming growth factor, beta receptor III): enables, IMP PMID:17295310; ISO
- Prdm16 (PR domain containing 16): enables, IPI with Smad3 (occurs in embryo; has input Smad3) PMID:17467076
- Smurf1: enables, IBA
- Tgfbr1 (transforming growth factor, beta receptor I): enables, IDA PMID:12773577; IBA; IEA; ISO
- Rnf111 (ring finger protein 111): enables, IBA; ISO
- Col3a1 (collagen, type III, alpha 1): enables, IPI with Smad7 (has input Smad7) PMID:14559231; IPI with Smad4 (has input Smad4) PMID:14559231; IPI with Smad3 (has input Smad3) PMID:14559231
- Smurf2: enables, IBA; ISO; IEA

Genes annotated directly: enables, ISO (11):
- Acvr1c (activin A receptor, type IC)
- Creb3l1 (cAMP responsive element binding protein 3-like 1)
- Crebbp (CREB binding protein)
- Dab2 (disabled 2, mitogen-responsive phosphoprotein)
- Ddx5 (DEAD box helicase 5)
- Ep300 (E1A binding protein p300)
- Flna (filamin, alpha)
- Foxa2 (forkhead box A2)
- Hmga2 (high mobility group AT-hook 2)
- Tcf12 (transcription factor 12)
- Zfyve9 (zinc finger, FYVE domain containing 9)

Genes annotated directly: enables, IEA; ISO (13):
Fermt2, Ipo7, Usp15, Yy1, Axin1, Ctnnb1, Acvr1b, Stub1, Drosha, Bmpr1a, Zmiz1, Tgfbrap1, Bmpr1b

Complexes and other annotated entities (3):
- TGF-beta-1-TGFR complex: enables, NAS PMID:9389648
- TGF-beta-2-TGFR complex: enables, NAS PMID:9389648
- TGF-beta-3-TGFR complex: enables, NAS PMID:9389648

Further genes annotated to more specific terms (30):
Tgif1, Smad6, Smad1, Pmepa1, Ppm1a, Mtmr4, Axin2, Pparg, Men1, Smad3, Ranbp3, Myocd, Fos, Usp9x, Rgcc, Trim33, Smad7, Parp1, Gata4, Ldlrad4, Ankrd1, Cited1, Arap1, Pax6, Tgfb1i1,
Smad9, Smad5, Jun, Zeb2, Fkbp1a

GO term: SMAD binding
Binding to a SMAD signaling protein.
Identifier: GO:0046332
Parent terms: is a protein binding
Child terms with annotated genes: co-SMAD binding (11); I-SMAD binding (16); R-SMAD binding (28)
